RAP1BL (Homo sapiens): relations recorded in curated interaction databases

RAP1BL interacts with ACTL6A (IntAct) [PMID 28514442]; HRAS (IntAct) [PMID 30194290]; KRAS (IntAct) [PMID 30194290]; NRAS (IntAct) [PMID 30194290]; RPS27 (IntAct) [PMID 28514442]; SERPINB5 (IntAct) [PMID 28514442].